Organism: Homo sapiens
Source: Enrichr library GO Molecular Function 2026
Set type: genes annotated to a Gene Ontology molecular function
Resource: http://www.geneontology.org/

Genes (16):
ALKBH8, BCDIN3D, FTSJ1, LCMT2, METTL2B, TARBP1, THUMPD2, THUMPD3, TRDMT1, TRMT13, TRMT1L, TRMT44, TRMT5, TRMT9B, TYW2, TYW3

Gene set: TRNA Methyltransferase Activity (GO:0008175)
